Organism: Mus musculus
Source: singleCellBase
Tissue: Ovary

Markers, PMID 32294429 (2):
Foxi2, Esr2

Cell type: Non-ovulatory gcs, Ovary
Papers: Progesterone Receptor Serves the Ovary as a Trigger of Ovulation and a Terminator of Inflammation
